Organism: Drosophila melanogaster
Source: Gene Ontology annotations
Aspect: molecular function
Evidence codes: ISS sequence or structural similarity

Genes annotated directly: enables, ISS (4):
- CG32191 (uncharacterized protein)
- CG7408 (uncharacterized protein)
- CG7402 (uncharacterized protein)
- CG8646 (uncharacterized protein)

GO term: N-acetylgalactosamine-4-sulfatase activity
Catalysis of the hydrolysis of the 4-sulfate groups of the N-acetyl-D-galactosamine 4-sulfate units of chondroitin sulfate and dermatan sulfate.
Identifier: GO:0003943
Synonyms: arylsulfatase B; N-acetylgalactosamine-4-sulphatase activity
Parent terms: is a sulfuric ester hydrolase activity
